Gene set: trp
Species: Homo sapiens
Database: Harmonizome dataset GeneRIF Biological Term Annotations
Set type: biological term
Association: gene-biological term associations from literature-supported statements describing functions of genes
Measurement: association by literature curation

Genes (47):
ABCC1, ADAMTS13, ADD1, ANXA6, APOA5, ATP2A1, BCHE, DHFR, DUSP22, F12, GABRA1, GLB1, GLTP, GP1BA, HBA1, HLA-B, IDO1, ISG15, ITCH, JAK2, NOS3, PKD1, PKD2, PROC, PTGS2,
PTH1R, PTH2R, SCN4A, SOD1, TCAF1, TCAF2, TF, TNNC1, TNNI3, TRPA1, TRPC1, TRPC3, TRPM2, TRPM8, TRPV1, TRPV2, TRPV4, TRPV5, TRPV6, WARS1, XRCC1, YWHAG
